# mir-503

Organism: Rattus norvegicus
Source: miEAA, miRBase Family precursor

microRNAs (2):
rno-mir-503-1 rno-mir-503-2
